# Torin1

Organism: Homo sapiens
Source: KEA3, KinomeScan library
Content: kinases bound by a drug in KINOMEscan assays

Kinases bound (83):
- FYN (FYN proto-oncogene, Src family tyrosine kinase)
- M4K1
- ACVR1B (activin A receptor type 1B)
- TEK (TEK receptor tyrosine kinase)
- COQ8A (coenzyme Q8A)
- RAF1 (Raf-1 proto-oncogene, serine/threonine kinase)
- FGFR4 (fibroblast growth factor receptor 4)
- CSNK1D (casein kinase 1 delta)
- STK16 (serine/threonine kinase 16)
- PIK3CA (phosphatidylinositol-4,5-bisphosphate 3-kinase catalytic subunit alpha)
- TNIK (TRAF2 and NCK interacting kinase)
- MAP3K7 (mitogen-activated protein kinase kinase kinase 7)
- ACVR1 (activin A receptor type 1)
- CDK19 (cyclin dependent kinase 19)
- PFCDPK1
- MK13
- PIK3C2G (phosphatidylinositol-4-phosphate 3-kinase catalytic subunit type 2 gamma)
- NLK (nemo like kinase)
- PGFRB
- INSR (insulin receptor)
- STK3 (serine/threonine kinase 3)
- WEE1 (WEE1 G2 checkpoint kinase)
- RIOK2 (RIO kinase 2)
- STK35 (serine/threonine kinase 35)
- ERBB3 (erb-b2 receptor tyrosine kinase 3)
- CDK8 (cyclin dependent kinase 8)
- ERK3
- MTOR (mechanistic target of rapamycin kinase)
- MKNK1 (MAPK interacting serine/threonine kinase 1)
- MYLK2 (myosin light chain kinase 2)
- MAPK8 (mitogen-activated protein kinase 8)
- MAP4K4 (mitogen-activated protein kinase kinase kinase kinase 4)
- ROCK2 (Rho associated coiled-coil containing protein kinase 2)
- LIMK1 (LIM domain kinase 1)
- FLT3 (fms related receptor tyrosine kinase 3)
- ACVR2A (activin A receptor type 2A)
- FES (FES proto-oncogene, tyrosine kinase)
- CAMK1 (calcium/calmodulin dependent protein kinase I)
- PTK2 (protein tyrosine kinase 2)
- CHUK (component of inhibitor of nuclear factor kappa B kinase complex)
- NEK5 (NIMA related kinase 5)
- RET (ret proto-oncogene)
- CLK3 (CDC like kinase 3)
- MELK (maternal embryonic leucine zipper kinase)
- TNK1 (tyrosine kinase non receptor 1)
- RIPK1 (receptor interacting serine/threonine kinase 1)
- AXL (AXL receptor tyrosine kinase)
- KIT (KIT proto-oncogene, receptor tyrosine kinase)
- MINK1 (misshapen like kinase 1)
- MP2K4
- IRAK3 (interleukin 1 receptor associated kinase 3)
- HIPK4 (homeodomain interacting protein kinase 4)
- CLK4 (CDC like kinase 4)
- FGFR3 (fibroblast growth factor receptor 3)
- MAP3K4 (mitogen-activated protein kinase kinase kinase 4)
- CSNK2A2 (casein kinase 2 alpha 2)
- PIK3CG (phosphatidylinositol-4,5-bisphosphate 3-kinase catalytic subunit gamma)
- CDC42BPG (CDC42 binding protein kinase gamma)
- M4K3
- MK09
- CDK2 (cyclin dependent kinase 2)
- RIPK2 (receptor interacting serine/threonine kinase 2)
- PIK3C2B (phosphatidylinositol-4-phosphate 3-kinase catalytic subunit type 2 beta)
- TTK (TTK protein kinase)
- MAPK10 (mitogen-activated protein kinase 10)
- BMPR1A (bone morphogenetic protein receptor type 1A)
- MAP4K2 (mitogen-activated protein kinase kinase kinase kinase 2)
- MAP3K19 (mitogen-activated protein kinase kinase kinase 19)
- COQ8B (coenzyme Q8B)
- CDC42BPA (CDC42 binding protein kinase alpha)
- MST1 (macrophage stimulating 1)
- LIMK2 (LIM domain kinase 2)
- DSTYK (dual serine/threonine and tyrosine protein kinase)
- MAP4K5 (mitogen-activated protein kinase kinase kinase kinase 5)
- RPS6KA3 (ribosomal protein S6 kinase A3)
- TYRO3 (TYRO3 protein tyrosine kinase)
- SIK2 (salt inducible kinase 2)
- CDC42BPB (CDC42 binding protein kinase beta)
- CSF1R (colony stimulating factor 1 receptor)
- STK36 (serine/threonine kinase 36)
- MAP3K20 (mitogen-activated protein kinase kinase kinase 20)
- ACVR2B (activin A receptor type 2B)
- CLK1 (CDC like kinase 1)
